# D-Glyceric Acidura

Organism: Mus musculus
Source: PathWhiz, Enrichment Map gene sets
Note: members projected from human orthologs

Genes (11):
Akr1b1, Plpp1, Agpat1, Plpp2, Aldh3a1, Gpam, Lipc, Glyctk, Gpd2, Gpd1, Lpl

Identifier: PW000505
